# Lupus Erythematosus, Systemic

Organism: Homo sapiens
Source: Harmonizome dataset CTD Gene-Disease Associations
Set type: disease
Association: gene-disease associations by manual literature curation
Measurement: association by literature curation

A lupus erythematosus that is an inflammation of connective tissue marked by skin rashes, joint pain and swelling, inflammation of the kidneys and inflammation of the tissue surrounding the heart. (Human Disease Ontology, DOID_9074)

Genes (525):
STAT4, C4A, SLEB7, IL21R, BLK, TREX1, SLEB3, FASLG, SLC15A4, PRL, DNASE1L3, P2RY12, PTPN22, HLA-DQA1, IL10, CLU, RASGRP3, SLEB13, SLEB12, SLEB15, SLEB14, TNIP1, TNFAIP3, BANK1, CSK,
IKZF1, CLEC16A, TNFSF4, PRDM1, ANXA3, SLEB8, SLEB5, FCGR3A, C1QA, PTGS2, PDCD1, IL12B, IFIH1, DNASE1, CR2, CRP, ETS1, BLTP3A, HLA-DRB1, PXK, ITGAX, PHRF1, IL21, IL4, SLEH1,
TLR5, JAZF1, FCGR2A, SLEB4, IRF5, ITGAM, FCGR2B, CFB, SH2B3, IL6, TNF, DDIT3, VEGFA, DUSP1, NR3C1, CCL2, CASP3, CAT, IL1A, NOS2, BCL2, BAX, GSTP1, FAS, ICAM1,
MPO, TP53, IFNG, IL1B, EGR1, CXCL8, HMOX1, CFLAR, VCAM1, ALB, CDKN1A, SLC22A7, IL2, RELA, IGF1, JUN, AGT, BCL2L1, FOS, EDNRB, ABCB1, S100A9, HSPA5, CASP8, CYP3A4,
MYC, CYP2C9, GSTM1, APP, HSPA1A, HPGD, PPP1R15A, EIF2AK3, SLC22A1, BID, AKT1, CCL3, CYP1A2, HSPA8, F3, GADD45A, NAT2, MMP9, ATF3, SOD2, PPARG, S100A8, THBS1, ABCG2, GCLC,
SERPINE1, GSR, GSK3B, CDH1, SLC7A11, NFE2L2, CXCL10, IGFBP3, LDLR, NFKB1, MAP4K4, CYP2B6, GCLM, XBP1, IL12A, NFKBIA, TGFB1, CYP2C8, ABCC1, GPX1, POMC, TBX21, GATA3, CYP2E1, TNFRSF10B,
PLA2G4A, CASP9, CTNNB1, STAT3, CXCL1, ANXA2, CCND1, SPP1, NOS1, TIMP1, DUSP10, SERPINB2, GADD45B, EDN1, PARP1, EPAS1, S100A4, NQO1, BHLHE40, KLF4, CDKN1B, GSTT1, COL3A1, PPARA, IFRD1,
UGT1A8, FGA, MAPK14, COL1A1, ABCC2, GDF15, IL18, PER1, UGT1A1, DNAJB1, CYP2C19, ABCC3, MBP, E2F1, STAT1, SELL, FOSB, ATF4, ID2, CCL5, CEBPB, TF, DHFR, MAPK8, CD44,
DES, TIMP2, HERPUD1, ODC1, SLC22A2, GPNMB, CASP1, MAFF, CFI, CASP6, POR, ABCC4, INHBE, SAT1, TNFRSF11B, ERN1, PTGS1, HSPD1, SOD1, CCL4, RRM2, UNG, NR1I2, SELENOM, ANXA1,
CDK2, IL23A, NOS3, MKI67, CYP1A1, IL1RN, MXD1, BAK1, PLIN2, NAT1, IL5, NCF1, PF4, NUPR1, APOE, PCK1, GJA1, PCNA, VIM, ERBB2, ETS2, WNT5A, MUCL1, PPP2R2C, LCN2,
HGF, CTSB, HMGCS1, CYP1B1, MCL1, ATP5F1E, KCNK1, FGFR1, MAPK3, GBP1, C3, NFKBIZ, CTH, SLC22A6, FNBP1, MAPK1, MDM2, TFAP2A, SLC3A2, TJP1, SLC46A1, CDK7, GSTA1, PLAU, STAT5B,
CALR, KLF5, GLDC, SRGN, MME, RAMP2, PDPK1, DCAF8, NPHP4, HSD11B2, GPX2, BBC3, PIGA, PDLIM7, BIRC3, CALM1, EGFR, MMP2, TXNRD1, FZD8, MARCKS, TNFAIP8, NPPB, FABP1, LTF,
RB1, ELF3, CXCL11, ANGPTL4, IRS1, PRTN3, PURA, EIF4G3, SRXN1, SLC16A6, CCNB2, CCND3, CYCS, SRM, DHCR24, CCN2, TYK2, LZTFL1, CYP3A5, TAFA5, MTR, IGFBP2, BAD, FADS2, EIF4EBP1,
BDKRB1, HIF1A, GEM, SELE, CREM, AREG, XDH, MMP13, CXCR4, TFRC, DNAJB9, ALAS2, NR2F2, TMPRSS4, NRP1, TRIB3, ECE1, MUC1, COLEC12, EIF2S1, PPARGC1A, GOT1, CCL11, ATF5, CXCL2,
GPT, ADIPOR2, BRIP1, PMAIP1, GPR137B, SCARB1, MMP14, SLC2A3, PRLR, TAGLN, ACVR1B, EGR3, BIRC5, FKBP5, NR4A2, MMP3, FASN, FOSL1, SLC12A3, FKBP1B, SQSTM1, TGIF1, PLCXD1, RNF152, MTHFD2,
NT5E, CMPK2, IL1R1, ALDH2, EGR2, KLF6, LY86, CD86, LRRN1, GFAP, CTSK, SLC22A9, NPR1, EFNB1, ARHGEF7, DDX5, GFRA2, PPARD, SELP, RGS4, PIK3R1, SLC13A2, REN, HBEGF, HDC,
VWF, UBC, CCNA2, GPAM, GSTA2, PSEN1, TUBB3, CCNB1, TCF7L2, MYO5A, MT1A, WEE1, ACHE, BNIP3, OGG1, NF1, GRIA1, SMAD7, ASS1, IGSF8, NGFR, CD83, MEF2A, RAD51, PRKCB,
APAF1, EPHB6, POLE4, CRIP1, OGA, MYOM1, EPHB1, C1S, AKT2, TUBA1A, CALCA, ATF6, CD68, PLCG1, ABCC5, CYBA, BASP1, NFKBIE, PLA1A, ACSL6, CDA, CYBB, RAC1, IL11, FOSL2,
MED14, SOCS6, GINS1, DKK1, SCD, IL17A, GSTT2, NGF, LSP1, PCDH7, RRAS2, BCL2L11, RIN3, TTL, TXN, CDKN2A, GJB1, SPON1, SHMT1, GSTO1, CCN1, CSF1, NCF2, CD8A, FOXQ1,
LOXL1, KRT8, LILRB4, SLC66A2, TGIF2, TEAD1, CD36, PSAT1, CDKN2C, BAG3, CDK1, DPP4, GAP43, SPDL1, H2AX, PLAT, G6PD, ATP5F1B, FST, CPSF6, EBI3, TUBB2B, RAB15, ROCK2, PIM1,
DNAJA1, ACO2, BRCA1, TGFB2, HSPA1B, FMO2, ZBTB16, IER5, NAA38, MAOA, P2RY2, BACH1, CCL22, TUBA4A, PTGIS, CXCL5, UGT2B7, HSF1, BTG3, ACKR3, CAPG, NQO2, KLF9, GRB10, ACIN1

Link: http://ctdbase.org/detail.go?type=disease&acc=MESH:D008180
